ribonuclease T2 activity
Gallus gallus, Gene Ontology annotations

Catalysis of the reaction: a ribonucleotidyl-ribonucleotide-RNA + H2O = a 3'-end 3'-phospho-ribonucleotide-RNA + a 5'-end dephospho-ribonucleoside-RNA + H+. This reaction is a two-stage endonucleolytic cleavage to nucleoside 3'-phosphates and 3'-phosphooligonucleotides with 2',3'-cyclic phosphate intermediates.

Identifier: GO:0033897
Synonyms: acid ribonuclease activity; acid RNase activity; base-non-specific ribonuclease activity; Escherichia coli ribonuclease I' ribonuclease PP2 activity; non-base specific ribonuclease activity; nonbase-specific RNase activity
Parent terms: is a RNA endonuclease activity; is a phosphorus-oxygen lyase activity
Aspect: molecular function
Evidence codes: IEA electronic annotation

Genes annotated directly (1):
- RNASET2 (ribonuclease T2): enables, IEA
